# extrinsic cardiomyopathy

Organism: Danio rerio
Source: Alliance of Genome Resources disease annotations
Evidence codes: IEA electronic annotation

A cardiomyopathy that is characterized by the pathology occurring outside of the myocardium.

Associated genes (2):
- ccn1 (cellular communication network factor 1): marker via orthology, IEA based on CCN1 (Hsa)
- pfkfb3 (6-phosphofructo-2-kinase/fructose-2,6-biphosphatase 3): implicated via orthology, IEA based on Pfkfb3 (Mmu)

Further genes annotated to more specific terms (88):
adam17a, rorc, gsna, si:ch73-217n20.1, cxcr3.3, mif, il10, si:dkey-241l7.4, mhc2dgb, cav2, rca2.2, mhc2dab, si:dkey-241l7.3, si:dkey-241l7.5, adrb2a, mhc2d8.45b1, smyhc3, si:dkey-241l7.6, hmgb1a, lectin, si:ch211-125e6.5, mhc2dcb, adam17b, egfra, rxrab,
im:7151449, hspa5, si:ch211-125e6.13, zgc:172053, txna, ccl35.2, cd40lg, lcn15, gja1b, gja1a, txnb, nos1, itgb2, pparg, fgl2a, ptgdsa, si:ch211-125e6.12, si:ch73-208g10.1, mhc2dbb, cxcr3.1, icam3, smad3b, foxp3a, il6, smyhc1,
hamp, ptgdsb.2, sele, slc25a4, cyp11c1, cav1, cd28, hmgb1b, smyhc2, si:ch211-125e6.11, casp3b, ccl38.1, foxp3b, myh6, smad3a, ppa1a, gsnb, si:dkey-1h24.6, casp3a, il17a/f2, myh7, si:dkey-241l7.2, ptger4a, il17a/f1, ccl38.6,
si:ch211-125e6.14, vcam1b, egfrb, rxraa, spp1, rps6, rca2.1, cd40, stat6, adrb2b, zgc:153704, il17a/f3, vcam1a

Identifier: DOID:3978
Parent terms: is a cardiomyopathy
Child terms with annotated genes: alcoholic cardiomyopathy (7); myocarditis (82)
